# recombinational repair

Organism: Schizosaccharomyces pombe
Source: Gene Ontology annotations
Aspect: biological process
Evidence codes: EXP inferred from experiment; IBA biological aspect of ancestor; IEA electronic annotation; IGI genetic interaction; IMP mutant phenotype; ISO sequence orthology

A DNA repair process that involves the exchange, reciprocal or nonreciprocal, of genetic material between the broken DNA molecule and a homologous DNA region.

Genes annotated directly (8):
- mgm101 (DNA repair protein): involved in, IBA
- mms1 (E3 ubiquitin ligase complex subunit Mms1): involved in, ISO
- rad50 (DNA repair protein Rad50): involved in, IEA
- rdl1 (RAD51D-like protein 1): involved in, IMP PMID:16710300
- rlp1 (RecA family ATPase Rlp1): involved in, IMP PMID:16710300
- rqh1 (RecQ type DNA helicase Rqh1): involved in, IGI with rad57, fbh1 PMID:16135799
- srs2 (UvrD subfamily ATP-dependent DNA helicase): involved in, IMP PMID:11452021; IGI with rad57 PMID:16135799; IGI with fbh1 PMID:16135799; IBA
- sws1 (SWIM domain-containing Srs2-interacting protein 1): involved in, IGI with rqh1 PMID:16710300; IGI with srs2 PMID:16710300; IMP PMID:16710300

Shown not to apply (1):
- mag2 (DNA-3-methyladenine glycosylase Mag2): involved in, EXP PMID:23245849

Further genes annotated to more specific terms (67):
bun107 cdc24 cdc45 ctp1 ddb1 dmc1 dna2 drc1 dss1 exo1 exo5 fan1 fbh1 fml1 fml2 hsk1 htb1 hus1 irc20 mcm2 mcm3 mcm4 mcm5 mcm6 mcm7
mhf1 mhf2 mis4 mre11 mus7 mus81 nbs1 nse1 nse2 nse3 nse4 nse5 nse6 pph3 psf2 rad16 rad21 rad51 rad52 rad54 rad55 rad57 rad60 rdh54 rev3
rmi1 rrp1 rrp2 rti1 sfr1 sld3 sld5 slx1 slx4 smc5 smc6 SPOM_SPAC12G12.16C ssb1 ssb2 ssb3 swi5 wdr70

Identifier: GO:0000725
Parent terms: is a DNA repair; is a DNA recombination
Child terms with annotated genes: double-strand break repair via homologous recombination (69); recombinational interstrand cross-link repair (4); mitochondrial double-strand break repair via homologous recombination (1)
